Leber congenital amaurosis 1
Mus musculus, Rat Genome Database disease ontology annotations

A Leber congenital amaurosis characterized by severe cone-rod dystrophy with photophobia, high hyperopia, and poor but stable vision with no visual improvement and that has material basis in mutation in the GUCY2D gene on chromosome 17p13.

Identifier: DOID:0110078
Synonyms: amaurosis congenita of Leber I; amaurosis congenita of Leber, type 1; CRB; LCA1; Leber congenital amaurosis, type 1
Parent terms: is a autosomal recessive disease; is a Leber congenital amaurosis
Evidence codes: IAGP association of genotype and phenotype; ISO sequence orthology

Genes annotated directly (9):
- Aipl1 (aryl hydrocarbon receptor-interacting protein-like 1): ISO from ClinVar PMID:10873396
- Crb1 (crumbs family member 1, photoreceptor morphogenesis associated): ISO from ClinVar PMID:10508521
- Crx (cone-rod homeobox): ISO from ClinVar PMID:28492532
- Gucy2e (guanylate cyclase 2e): IAGP from MouseDO; ISO from CTD; ISO from OMIM; 1 more
- Lca5 (Leber congenital amaurosis 5 (human)): ISO from ClinVar PMID:17576681
- Lrat (lecithin-retinol acyltransferase (phosphatidylcholine-retinol-O-acyltransferase)): ISO from ClinVar PMID:25324289
- Prom1 (prominin 1): ISO from ClinVar PMID:17605048
- Rpgrip1 (retinitis pigmentosa GTPase regulator interacting protein 1): ISO from ClinVar PMID:17576681
- Tulp1 (TUB like protein 1): ISO from ClinVar PMID:17620573
